GO term: uroporphyrinogen III metabolic process
Species: Mus musculus
Database: Gene Ontology annotations
Description: The chemical reactions and pathways involving uroporphyrinogen III, a precursor for synthesis of vitamin B12, chlorophyll, and heme in organisms that produce these compounds.
Identifier: GO:0046502
Synonyms: uroporphyrinogen III metabolism
Parent terms: is a porphyrin-containing compound metabolic process; is a carboxylic acid metabolic process
Child terms with annotated genes: uroporphyrinogen III biosynthetic process (1)
Aspect: biological process
Evidence codes: ISO sequence orthology

Genes annotated directly (1):
- Urod (uroporphyrinogen decarboxylase): involved in, ISO

Further genes annotated to more specific terms (1):
- Uros (uroporphyrinogen III synthase)
